# PD229007

Organism: Homo sapiens
Source: Probes & Drugs

Targets (9):
- CYP1A2 (cytochrome P450 family 1 subfamily A member 2): biochemical pActivity 4.55
- CYP2C19 (cytochrome P450 family 2 subfamily C member 19): biochemical pActivity 4.85
- CYP2C9 (cytochrome P450 family 2 subfamily C member 9): biochemical pActivity 4.95
- CYP3A4 (cytochrome P450 family 3 subfamily A member 4): biochemical pActivity 4.8
- FTL (ferritin light chain): biochemical pActivity 4.65
- GAA (alpha glucosidase): biochemical pActivity 4.45
- KMT2A (lysine methyltransferase 2A): biochemical pActivity 5.45
- L3MBTL1 (L3MBTL histone methyl-lysine binding protein 1): biochemical pActivity 4.65
- MEN1 (menin 1): biochemical pActivity 5.45
